# geleophysic dysplasia 3

Organism: Homo sapiens
Source: Rat Genome Database disease ontology annotations
Evidence codes: IAGP association of genotype and phenotype

A geleophysic dysplasia that has material basis in heterozygous mutation in the LTBP3 gene on chromosome 11q13.1.

Genes annotated directly (1):
- LTBP3 (latent transforming growth factor beta binding protein 3): IAGP from ClinVar; IAGP from OMIM; IAGP from ClinVar PMID:25741868

Identifier: DOID:0111727
Synonyms: GPHYSD3
Parent terms: is a autosomal dominant disease; is a geleophysic dysplasia
